Organism: Xenopus laevis
Source: Alliance of Genome Resources disease annotations
Evidence codes: IEA electronic annotation

Associated genes (6):
- il10.S (interleukin 10 S homeolog): implicated via orthology, IEA based on IL10 (Hsa)
- cd79b.L (CD79b molecule L homeolog): implicated via orthology, IEA based on CD79B (Hsa)
- il10.L (interleukin 10 L homeolog): implicated via orthology, IEA based on IL10 (Hsa)
- myd88.L (myeloid differentiation primary response 88 L homeolog): implicated via orthology, IEA based on MYD88 (Hsa)
- btk.L (Bruton tyrosine kinase L homeolog): implicated via orthology, IEA based on BTK (Hsa)
- myd88.S (myeloid differentiation primary response 88 S homeolog): implicated via orthology, IEA based on MYD88 (Hsa)

Disease: central nervous system lymphoma
A hematologic cancer that has material basis in lymphoma located in central nervous system.
Identifier: DOID:3234
Synonyms: microglioma; PCNSL; primary central nervous system lymphoma; primary CNS lymphoma
Parent terms: is a lymphoma; is a central nervous system hematologic cancer
